GO term: embryonic liver development
Species: Bos taurus
Database: Gene Ontology annotations
Description: The process occurring during the embryonic phase whose specific outcome is the progression of the liver over time, from its formation to the mature structure.
Identifier: GO:1990402
Parent terms: is a embryonic organ development
Aspect: biological process
Evidence codes: IEA electronic annotation

Genes annotated directly (1):
- TGFB1 (transforming growth factor beta 1): involved in, IEA
